Organism: Mus musculus
Source: Gene Ontology annotations
Aspect: biological process
Evidence codes: IEA electronic annotation; IMP mutant phenotype; ISO sequence orthology

Genes annotated directly (3):
- Alox8 (arachidonate 8-lipoxygenase): involved in, IEA; ISO
- Dagla (diacylglycerol lipase, alpha): acts upstream of or within, IMP PMID:20147530; IMP (occurs in spinal cord) PMID:20147530
- Daglb (diacylglycerol lipase, beta): acts upstream of or within, IMP PMID:20147530

GO term: cannabinoid biosynthetic process
The chemical reactions and pathways resulting in the formation of cannabinoid.
Identifier: GO:1901696
Synonyms: cannabinoid anabolism; cannabinoid biosynthesis; cannabinoid formation; cannabinoid synthesis
Parent terms: is a biosynthetic process
